ribonuclease E activity
Pseudomonas aeruginosa PAO1, Gene Ontology annotations

Catalysis of the cleavage of single-stranded RNA that is monophosphorylated at its 5'-end; cleavage occurs predominantly at 5 nucleotides from the 5'-end and in A + U-rich regions, and is blocked by the presence of a 5'-triphosphate group.

Identifier: GO:0008995
Parent terms: is a RNA endonuclease activity producing 5'-phosphomonoesters, hydrolytic mechanism
Aspect: molecular function
Evidence codes: IEA electronic annotation

Genes annotated directly (1):
- rne (ribonuclease E): enables, IEA
